# PD227020

Organism: Homo sapiens
Source: Probes & Drugs

Targets (5):
- ALDH1A1 (aldehyde dehydrogenase 1 family member A1): biochemical pActivity 4.45
- AMPC: biochemical pActivity 4.05
- HPGD (15-hydroxyprostaglandin dehydrogenase): biochemical pActivity 4.6
- KDM4E (lysine demethylase 4E): biochemical pActivity 4.4
- LMNA (lamin A/C): biochemical pActivity 7.8
